negative regulation of protein oligomerization
Homo sapiens, miEAA, miRPathDB GO Biological process mature

microRNAs (2):
hsa-miR-3659 hsa-miR-140-5p
